Organism: Homo sapiens
Source: Harmonizome dataset GeneSigDB Published Gene Signatures
Set type: PubMedID
Association: gene-PubMedID associations by PubMedID of publication reporting gene signature
Measurement: association by data aggregation

Genes (7):
BRMS1, DVL3, EPHB4, KRT16, KRT17, MCM7, SART1

Set: 14676830-Table2
Study: PMID:14676830
Link: http://genesigdb.org/genesigdb/signaturedetail.jsp?signatureId=14676830-Table2
